Organism: Homo sapiens
Source: Enrichr library Enrichr Libraries Most Popular Genes
Set type: genes that appear most often in gene set libraries or data types
Resource: http://amp.pharm.mssm.edu/Enrichr

Up-regulated or higher (103):
ADAR, ASH1L-AS1, AVIL, BATF2, BST2, CD55, CFB, CFLAR, CXCL10, CXCL2, DDX60, DDX60L, DHX58, DTX3L, DUSP1, EGR1, EIF2AK2, FOS, GBP4, HBEGF, HERC5, HERC6, HES1, HLA-E, HLA-F,
HLA-G, HSH2D, IER2, IFI16, IFI35, IFI44, IFI44L, IFI6, IFIH1, IFIT1, IFIT2, IFIT3, IFIT5, IFITM1, IFITM2, IFITM3, IFITM4P, IFNB1, IRF7, IRF9, ISG15, ISG20, LAMP3, LAP3, LGALS3BP,
MICB, MLKL, MT2A, MX1, MX2, MXD1, MYD88, NCOA7, NFKBIA, NMI, NMT1, OAS1, OAS2, OAS3, OASL, PARP12, PARP14, PARP9, PCGF5, PHF11, PLSCR1, PNPT1, PSME2, RIGI, RNF114,
RSAD2, RTP4, SAMD9, SAMD9L, SAMHD1, SCARB2, SHISA5, SP110, STAT1, STAT2, TAP1, TDRD7, TENT5A, TLR3, TMEM140, TNFAIP3, TNFSF10, TOR1B, TRIM14, TRIM22, TRIM25, USP18, VMP1, XAF1, ZBP1,
ZC3HAV1, ZCCHC2, ZNFX1

Down-regulated or lower (119):
DIXDC1, MFF, BECN1, H3-3A, BRWD1, SH3GL2, SORT1, GAPVD1, PEX11B, TMEM230, DSTN, COPA, SELENOH, BBS10, TGOLN2, OSBPL6, KLHL24, KLHL12, PPIA, KRR1, MOB1A, MYO6, USP48, SEC11A, PPP2R5E,
KCMF1, NHLRC2, FNTA, ZNF436-AS1, RPS6KA1, RTN3, KIAA1191, ACYP2, TMEM218, DYNC1LI2, VPS41, GOLM2, SSBP3, TALDO1, CNOT10, LDAF1, UBL3, SEPHS1, APMAP, EEF1A1, TRIP12, RPL14, ATP2B4, SEC63, ITGAE,
RARS2, MBOAT2, VDAC1, PCYOX1, DAZAP2, LRP6, MMS19, FAM120B, KTN1, PURG, STRBP, ATRN, ARIH1, BNIP3L, STRAP, MRPL51, NEBL, BTBD1, ADGRA3, GNAQ, HSPA8, PCM1, GALNT11, MGST1, PURB,
RAB14, ARB2A, EIF4H, CYREN, CCDC127, AMOT, DDB1, MBNL2, CMTM4, SRR, CD59, NUDT7, SETD7, CLCN3, REXO2, TFDP2, SRPK2, PREPL, IGBP1, UBE2L3, PDCD2, PTPN11, CREBL2, NDUFAF8, DDX6,
MPC2, RMND5A, EXOC4, TBL1XR1, NOA1, SLC49A4, MMACHC, ARL6IP5, LNPK, GLG1, PTEN, TM9SF2, EPM2AIP1, ARMC10, PARVA, KLHL21, TMEM64, VTI1B, TMX4

Set: Virus Perturbations from GEO
